Cell type: Conventional CD8+ T cell, Brain, Glioblastoma
Species: Homo sapiens
Database: CellMarker 2.0
Papers: Immune phenotyping of diverse syngeneic murine brain tumors identifies immunologically distinct types. Nature communications 2020 (PMID 32764562)
Tissue: Brain
Condition: Glioblastoma

Marker genes (3):
- CD3: experiment (PMID 32764562)
- CD8A (CD8 subunit alpha): reported as CD8; experiment (PMID 32764562)
- PTPRC (protein tyrosine phosphatase receptor type C): reported as CD45; experiment (PMID 32764562)
